Organism: Homo sapiens
Source: Probes & Drugs

Targets (7):
- PSENEN (presenilin enhancer, gamma-secretase subunit): cellular pActivity 7.17
- APH1B (aph-1B gamma-secretase subunit): cellular pActivity 7.17
- APH1A (aph-1A gamma-secretase subunit): cellular pActivity 7.17
- PSEN2 (presenilin 2): cellular pActivity 7.17
- NCSTN (nicastrin): cellular pActivity 7.17
- PSEN1 (presenilin 1): cellular pActivity 7.17
- APP (amyloid beta precursor protein): cellular pActivity 7.16

Compound: EVP-0962
